T-cell-specific surface glycoprotein CD28 (CD28)
Therapeutic Target Database, successful target

Gene: CD28
Synonyms: TP44; CD28-S2
Function: Enhances the production of IL4 and IL10 in T-cells in conjunction with TCR/CD3 ligation and CD40L costimulation. Isoform 3 enhances CD40L-mediated activation of NF-kappa-B and kinases MAPK8 and PAK2 in T-cells. Involved in T-cell activation, the induction of cell proliferation and cytokine production and promotion of T-cell survival.

Drugs by highest clinical status
Approved: Belatacept (inhibitor)
Phase 3: AB-103 (antagonist)
Phase 2: Lulizumab pegol (modulator)
Phase 1/2: AU101 (immunomodulator); REGN5678; REGN5668
Phase 1: CD28 and CD137 CAR-T Cells (car-t-cell-therapy(dual specific)); CD19-CAR and CD28-CAR T Cells (car-t-cell-therapy(dual specific)); RG6333; RO7443904; SAR442257; SAR443216
Discontinued in Phase 1: TGN-1412
Investigative: FR-104; Anti-CD28
